# cholesterol metabolic process

Organism: Homo sapiens
Source: Gene Ontology annotations
Aspect: biological process
Evidence codes: IBA biological aspect of ancestor; IDA direct assay; IEA electronic annotation; IMP mutant phenotype; ISS sequence or structural similarity; NAS non-traceable author statement; TAS traceable author statement

The chemical reactions and pathways involving cholesterol, cholest-5-en-3 beta-ol, the principal sterol of vertebrates and the precursor of many steroids, including bile acids and steroid hormones. It is a component of the plasma membrane lipid bilayer and of plasma lipoproteins and can be found in all animal tissues.

Genes annotated directly (43):
- OSBPL5 (oxysterol binding protein like 5): involved in, NAS PMID:10588946
- INSIG2 (insulin induced gene 2): involved in, NAS PMID:12242332
- SULT2A1 (sulfotransferase family 2A member 1): involved in, IDA PMID:19589875
- LDLRAP1 (low density lipoprotein receptor adaptor protein 1): involved in, NAS PMID:12451172
- ABCG1 (ATP binding cassette subfamily G member 1): involved in, IDA PMID:15994327
- EBP (EBP cholestenol delta-isomerase): involved in, IMP PMID:10391219
- SOAT1 (sterol O-acyltransferase 1): acts upstream of or within, IDA PMID:9756919 | involved in, IDA PMID:16647063; IDA PMID:18971559; TAS PMID:24608080; IMP PMID:8407899; 1 more
- FDX1 (ferredoxin 1): involved in, IDA PMID:21636783
- MBTPS2 (membrane bound transcription factor peptidase, site 2): involved in, TAS PMID:9659902
- STARD3 (StAR related lipid transfer domain containing 3): involved in, TAS PMID:9270027
- CLN6 (CLN6 transmembrane ER protein): involved in, IMP PMID:16857350
- CYP11A1 (cytochrome P450 family 11 subfamily A member 1): involved in, IMP PMID:18182448; IDA PMID:21636783; ISS; IBA; 1 more
- IL4 (interleukin 4): involved in, ISS PMID:11971948
- TSKU (tsukushi, small leucine rich proteoglycan): involved in, ISS; IEA
- SULT2B1 (sulfotransferase family 2B member 1): involved in, IMP PMID:28575648
- APOA1 (apolipoprotein A1): involved in, IMP PMID:15464323; IBA
- ANGPTL3 (angiopoietin like 3): involved in, IDA PMID:17110602
- GBA1 (glucosylceramidase beta 1): involved in, IDA PMID:24211208; IDA PMID:26724485; IEA
- CETP (cholesteryl ester transfer protein): involved in, IMP PMID:2586614; IDA PMID:2833496; IBA
- ABCA1 (ATP binding cassette subfamily A member 1): involved in, IDA PMID:14747463
- SCAP (SREBF chaperone): involved in, NAS PMID:12242332; IDA PMID:32432943; ISS
- APOB (apolipoprotein B): involved in, IMP PMID:2563166
- GBA2 (glucosylceramidase beta 2): involved in, ISS; IEA
- HDLBP (high density lipoprotein binding protein): involved in, TAS PMID:1318310
- SULT1C3 (sulfotransferase family 1C member 3): involved in, IDA PMID:28992322
- SOAT2 (sterol O-acyltransferase 2): involved in, IDA PMID:11294643; IDA PMID:16647063; IBA
- INSIG1 (insulin induced gene 1): involved in, NAS PMID:12242332
- LCAT (lecithin-cholesterol acyltransferase): acts upstream of or within, IDA PMID:10559507 | involved in, IDA PMID:15654758; IDA PMID:26195816; IDA PMID:3458198; IDA PMID:4335615; 1 more
- SREBF1 (sterol regulatory element binding transcription factor 1): involved in, NAS PMID:12242332; IDA PMID:32432943; IEA
- APOE (apolipoprotein E): involved in, IMP PMID:3771793; IDA PMID:9649566; IBA
- ABCA5 (ATP binding cassette subfamily A member 5): involved in, IMP PMID:25125465
- NSDHL (NAD(P) dependent 3-beta-hydroxysteroid dehydrogenase NSDHL): involved in, IBA; IEA
- APOA4 (apolipoprotein A4): involved in, IDA PMID:1935934; IBA
- APOF (apolipoprotein F): involved in, TAS PMID:6816269; IBA
- CLN8 (CLN8 transmembrane ER and ERGIC protein): involved in, IMP PMID:16086686
- CES1 (carboxylesterase 1): involved in, IDA PMID:16024911
- PIP4P1 (phosphatidylinositol-4,5-bisphosphate 4-phosphatase 1): involved in, IMP PMID:25035345
- NR0B2 (nuclear receptor subfamily 0 group B member 2): involved in, TAS PMID:11030331
- OSBPL1A (oxysterol binding protein like 1A): involved in, NAS PMID:10588946
- PPARD (peroxisome proliferator activated receptor delta): involved in, TAS PMID:15192438
- CH25H (cholesterol 25-hydroxylase): involved in, IDA PMID:33239446
- APOL2 (apolipoprotein L2): involved in, NAS PMID:11374903
- SREBF2 (sterol regulatory element binding transcription factor 2): involved in, NAS PMID:12242332

Genes annotated directly: involved in, IEA (8):
CYP1A2, CYP2C9, CYP2D6, CYP3A4, FDXR, LIPE, SQLE, STAR

Genes annotated directly: involved in, IBA (4):
APOA5 CYP11B1 CYP11B2 CYP27A1

Complexes and other annotated entities (6):
- SREBP-SCAP transcription regulator complex, SREBF1 variant: involved in, IDA PMID:32432943
- SREBP-SCAP transcription regulator complex, SREBF2 variant: involved in, NAS PMID:12242332
- SREBP-SCAP-INSIG sequestering complex, INSIG1-SREBF1 variant: involved in, NAS PMID:12242332
- SREBP-SCAP-INSIG sequestering complex, INSIG1-SREBF2 variant: involved in, NAS PMID:12242332
- SREBP-SCAP-INSIG sequestering complex, INSIG2-SREBF1 variant: involved in, NAS PMID:12242332
- SREBP-SCAP-INSIG sequestering complex, INSIG2-SREBF2 variant: involved in, NAS PMID:12242332

Further genes annotated to more specific terms (29):
- IDI1 (isopentenyl-diphosphate delta isomerase 1)
- CYP7A1 (cytochrome P450 family 7 subfamily A member 1)
- CYP39A1 (cytochrome P450 family 39 subfamily A member 1)
- SCARF1 (scavenger receptor class F member 1)
- LBR (lamin B receptor)
- HSD17B7 (hydroxysteroid 17-beta dehydrogenase 7)
- NPC1L1 (NPC1 like intracellular cholesterol transporter 1)
- DHCR7 (7-dehydrocholesterol reductase)
- HMGCS1 (3-hydroxy-3-methylglutaryl-CoA synthase 1)
- FDFT1 (farnesyl-diphosphate farnesyltransferase 1)
- MVK (mevalonate kinase)
- MVD (mevalonate diphosphate decarboxylase)
- ACAA2 (acetyl-CoA acyltransferase 2)
- PLPP6 (phospholipid phosphatase 6)
- SNX17 (sorting nexin 17)
- PMVK (phosphomevalonate kinase)
- CYP51A1 (cytochrome P450 family 51 subfamily A member 1)
- TM7SF2 (transmembrane 7 superfamily member 2)
- HMGCR (3-hydroxy-3-methylglutaryl-CoA reductase)
- AKR1D1 (aldo-keto reductase family 1 member D1)
- ACLY (ATP citrate lyase)
- G6PD (glucose-6-phosphate dehydrogenase)
- MSMO1 (methylsterol monooxygenase 1)
- FDPS (farnesyl diphosphate synthase)
- ARV1 (ARV1 fatty acid homeostasis modulator)
- CYP46A1 (cytochrome P450 family 46 subfamily A member 1)
- LSS (lanosterol synthase)
- SC5D (sterol-C5-desaturase)
- DHCR24 (24-dehydrocholesterol reductase)

Identifier: GO:0008203
Synonyms: cholesterol metabolism
Parent terms: is a sterol metabolic process; is a secondary alcohol metabolic process
Child terms with annotated genes: cholesterol biosynthetic process (29); cholesterol catabolic process (7); cholesterol ester hydrolysis involved in cholesterol transport (1)
